Organism: Dictyostelium discoideum
Source: Gene Ontology annotations
Aspect: cellular component
Evidence codes: IBA biological aspect of ancestor

Genes annotated directly (1):
- DDB_G0284507 (hypothetical protein): part of, IBA

GO term: Rad51C-XRCC3 complex
A DNA recombinase mediator complex that contains the Rad51 paralogs RAD51C and XRCC3, or orthologs thereof.
Identifier: GO:0033065
Synonyms: CX3 complex; Rad55-Rad57 complex
Parent terms: is a DNA recombinase mediator complex; is a nuclear protein-containing complex
